LYL1 (LYL1 basic helix-loop-helix family member)
Homo sapiens, ChEA3 tissue library, endocrine glands

Content: genes co-expressed with the factor in samples of this tissue

Co-expressed genes (300):
SDCBPP3 RP11-347H15.5 ABCC13 RP11-791G16.2 GYPB PAX4 IQCF1 PHOSPHO1 RP11-42O15.2 AC005086.1 CIBAR1P1 CR1L AC004019.10 RHAG CCRL2 HIGD1AP16 ELOBP1 CA8 HNRNPA1P41 RP11-147K6.1 FRG1FP TRBV5-1 EPB42 COPS8P2 EEF1A1P27
CD46P1 MEIKIN HMBS RP11-428F18.2 GS1-542M4.3 TSPO2 AC019129.1 BTNL2 RP11-76H14.2 TRIM10 SEMG2 MTCYBP22 CT45A6 RP11-700F16.2 ARG1 RP11-47F1.1 UBBP5 RPL12P30 RP11-363H12.1 CTD-2313D3.1 RAD17P1 AC136612.1 PDCL2 FTLP15 SLC25A38P1
VN1R48P BPGM CTC-756D1.1 CLIC4P1 SLC17A4 TMCO5B SPTA1 SMIM5 SERPINI1 GPHA2 DMRTB1 H3C4 RPL7P24 PTGES3P3 RP1-102E24.1 SMIM45 NFE2 EFCAB8 FTH1P20 IBA57 NOL4 RPLP0P7 ACTG1P21 NPM1P39 IPO8P1
ICAM4 GRAP2 RP11-350E12.5 ESX1 CRIP3 AIRE GIP HBM DPM2 LINC03040 CYP1A2 OR8B5P NPM1P25 H1-12P RP11-402J6.3 TMCC2 ERICH3 CCDC174 GYPA RP11-1018J11.1 AC074121.4 VWCE KLHL34 RP11-82H13.2 GPR22
SIRT7 SMIM1 ABCG2 RP11-270C12.3 RP11-64D22.1 PPIAP31 RSPH9 RPL30P4 DYDC2 ZCWPW1 RP11-548H18.2 PIM1 NPFF SLC22A4 CISD2 TCP11L2 ELAVL3 AC007040.11 ACTL11P HOXB5 AHSP NKPD1 RPL13AP25 MLLT3 ST6GALNAC1
ASAH2 ZNF732 RP11-55K22.2 NLRP7 CT47A12 RP11-364B6.2 GABARAPL2 RP1-99E18.2 RP11-134E15.2 ACTBP1 ZNF746 FAM162B TMIE AL031664.1 COL19A1 NDUFB4P11 ZMYM6 ERMAP RP3-507I15.1 SACK1E DPCD VCF2 TAT ACSL6 AC092155.1
USP15 H2AZP3 GSKIP ERICH1 NPRL3 RP11-254A17.1 HBQ1 HOXB13 WDR46 ZNF23 GATA1 PRORY CAGE1 SOX6 NMUR1 SLC8A2 CTD-3092A11.1 CCDC13 GPR146 MAP2K3 RPS3AP25 DYNC1LI1 CDH8 RP11-218E15.1 TNRC18P3
CCNYL2 FECH OTC RP13-492C18.2 GYPE RNF19A RP3-468K18.7 ACHE SLC4A1 ZNF560 TCEAL6 FAM182B ZNF534 SULT1C5P ARL4AP1 HERC2P9 NKD2 YPEL3 SEPSECS DNAAF6 RPLP1P6 MPP1 TUBBP6 USP6 OSBP2
TTBK1 OR4A14P TERF2IP MFSD2B INTS6L ANKRD55 ZNRD2 CNGB1 CTC-340A15.1 AC074141.3 SLC6A9 ACSBG1 CCDC66 MOSPD1 RPL31P11 ANKRD9 GAB1 CCNDBP1 BHMT SDE2 RP11-466F5.6 CCDC38 DNAJC28 GRIN2B TMEM200B
TMEM131L AL513412.1 PIM2 MARCHF2 CASP10 DPEP3 HNRNPA1P12 CEACAM22P TBCC CYP4X1 NPIPB11 ZNF517 MIGA1 LUZP4 DCAF12 KLB TPRXL CNTD1 ANKRD7 LST1 RBP7 RP11-290O12.1 RAB3IL1 RP11-571F15.2 CNNM1
RPS6KA6 ZNF80 TRIM23 CHURC1 VAV1 ARL4A HBG1 KRIT1 KSR2 SORBS1 F2RL2 LRRC19 DCUN1D1 HIGD1A CD300E SLC25A37 RPL5P34 GID8 TRAPPC6B CASP14 CYP4F62P TESC HECTD3 TESPA1 RP11-29O13.1
H2BC19P SVBP ARL11 CEP250 PRAME BCL2L1 RP11-36C20.1 FLACC1 PPIAL4G MORN4 RP3-454G6.2 DMBT1L1 IL12RB1 FBXO9 CLDN15 SLC7A3 CENPS-CORT ASB7 BMP2K MAU2 MOB1B IFT52 C2orf15 USP32P2 FAM106A
